increased urine microglobulin level
Rattus norvegicus, Rat Genome Database, Mammalian Phenotype annotations

greater than the normal amount of any globulin (or any fragment of a globulin) of low molecular weight in the urine

Identifier: MP:0011555
Synonyms: microglobulinuria
Parent terms: is a increased urine protein level

Genes whose perturbation gives this phenotype (1):
- Ctns (cystinosin, lysosomal cystine transporter): PMID:35695380
